Organism: Mus musculus
Source: miEAA, miRWalk GO mature

microRNAs (39):
- mmu-let-7b-5p
- mmu-miR-103-3p
- mmu-miR-107-3p
- mmu-miR-122-5p
- mmu-miR-124-3p
- mmu-miR-133a-3p
- mmu-miR-133a-5p
- mmu-miR-134-5p
- mmu-miR-135a-5p
- mmu-miR-136-5p
- mmu-miR-146a-5p
- mmu-miR-149-5p
- mmu-miR-155-5p
- mmu-miR-15a-5p
- mmu-miR-16-5p
- mmu-miR-17-5p
- mmu-miR-181a-5p
- mmu-miR-190a-5p
- mmu-miR-19b-3p
- mmu-miR-206-3p
- mmu-miR-20a-5p
- mmu-miR-219a-5p
- mmu-miR-223-3p
- mmu-miR-23b-3p
- mmu-miR-24-3p
- mmu-miR-26a-5p
- mmu-miR-297a-5p
- mmu-miR-301b-3p
- mmu-miR-324-3p
- mmu-miR-340-5p
- mmu-miR-34a-5p
- mmu-miR-34b-5p
- mmu-miR-362-5p
- mmu-miR-3960
- mmu-miR-425-5p
- mmu-miR-541-5p
- mmu-miR-758-3p
- mmu-miR-7b-5p
- mmu-miR-9-5p

microRNA set: GO0045665 negative regulation of neuron differentiation
